microRNA set: LSM1
Species: Homo sapiens
Database: miEAA, miRTarBase mature

microRNAs (12):
- hsa-miR-1227-3p
- hsa-miR-1252-5p
- hsa-miR-128-3p
- hsa-miR-216a-3p
- hsa-miR-26b-5p
- hsa-miR-3064-3p
- hsa-miR-30a-5p
- hsa-miR-3611
- hsa-miR-3681-3p
- hsa-miR-4252
- hsa-miR-4294
- hsa-miR-6818-5p
